Disease: ciliary dyskinesia, primary, 46
Species: Homo sapiens
Database: GenCC gene-disease validity submissions
Identifier: MONDO:0030332

Genes (1):
- STK36 (serine/threonine kinase 36): limited (autosomal recessive, Ambry Genetics); moderate (autosomal recessive, ClinGen) PMID:10806483 PMID:16055717; limited (autosomal recessive, Labcorp Genetics (formerly Invitae)) PMID:28543983; limited (autosomal recessive, PanelApp Australia) PMID:28543983
